Rh-Null Disease, Amorph Type
Homo sapiens, Rat Genome Database disease ontology annotations

The amorph RH-null phenotype arises from mutations at the RH locus itself that silence Rh expression and cause mild to moderate hemolytic anemia. Red blood cells exhibit characteristic morphologic and functional abnormalities including spherocytosis, stomatocytosis, and diminished lifespan. (OMIM)

Identifier: DOID:9003229
Synonyms: amorph type of RH-null phenotype; RHNA; RH-null, amorph type
Parent terms: is a congenital hemolytic anemia
Evidence codes: IAGP association of genotype and phenotype

Genes annotated directly (1):
- RHCE (Rh blood group CcEe antigens): IAGP from ClinVar; IAGP from OMIM
